Transcription factor: PAX3 (paired box 3)
Species: Homo sapiens
Database: ChEA3 tissue library, liver
Content: genes co-expressed with the factor in samples of this tissue

Co-expressed genes (300):
CCDC140, LBX1, RAX, ADAMTS18, BHLHE23, HOXA10, APLN, MMRN1, AKAP12, UNCX, TINAGL1, HOXD11, HOXD8, HOXA11, OLIG2, FEZF1, HOXA9, LAMA4, CRIM1, TXNDC5, R3HDM2P1, SLC32A1, HOXD3, DNAH11, RPS20P31,
DCHS1, GLCE, EPB41L3, SNAPC1, EPAS1, NKX6-1, HSPD1P16, ADGRG6, EGFL7, PLOD2, VWF, CH17-296N19.1, EPHA8, NEUROG2, MYOF, KBTBD11-OT1, ACVRL1, EDN1, MYCT1, INSM1, CAV1, ABCA3, SERPINB2, KSR2, MMRN2,
VWFP1, IRX4, HOXA6, HMGB1P21, HOXA5, DNAH8, CNTNAP3, PECAM1, MECOM, PCDH10, RP11-331F4.4, LOX, RBM17P3, HOXD10, CRYBG3, RP11-460B17.1, EHD4, BMP6, EFEMP1, HOXA7, PLXNA2, SLC7A11, ELAPOR2, MEGF6, TMEM158,
CCNY, GATA2, FLT1, ARHGEF28, PNMA2, PLXNA4, KLHL4, EMCN, RP11-561N12.8, SERPINE1, CDCP1, BMAL2, BCR, RP11-216N14.10, SPACDR, AFAP1, SHISA8, CYP26C1, GALNT1, RP11-298A10.2, EEF1A1, FAM43A, EBF2, RGS5, RP11-460N11.2,
NKX3-2, PTX3, IGF2BP3, BCAR1, ECSCR, RPEP1, PTTG1IP, CNTNAP3B, SP9, WSCD1, TRPC4, VEGFC, KCNAB1, CT476828.11, CT476828.22, SERPINB9, FLNB, CDH5, MCAM, MESTP3, EN2, IGKV1OR-2, SASH1, ULBP1, ZNF355P,
OR7E13P, RAB8B, MYO5A, PROCR, SHE, RELL1, ZDHHC13, SMURF2, ACER2, HOXD13, MYH9, SPOCK1, TUBB6, HYI, PFKP, CAVIN1, PREX2, SLFN11, DLG1, CTNNAL1, ACER3, SLC6A6, BNIP3P4, HOXD9, FGD5,
NAALADL1, CTD-2619J13.1, CEP55, IPO7P2, CALCRL, HOXB4, GRK6P1, TAS2R42, MFNG, RP3-497J21.1, FAM107A, OR2BH1P, SHROOM4, SLC66A1LP, ERC2, PCGF7P, RP5-874C20.6, ACTR6P1, RP11-268I9.4, RP11-822E23.5, GNAQP1, PABPC1L2B, HNRNPA1P60, OR4C11, RP1-32I10.11,
JCHAINP1, TRMT112P1, OR6X1, RP11-294C11.10, RP11-57K17.1, CDY18P, IL9, RP11-432M8.15, AC008834.2, NMNAT1P2, AGGF1P9, NXN, PODXL, RP11-144O23.8, RPL9P15, ABC7-481722F1.1, VN1R66P, ECE1, RPSAP50, XKRYP7, CD59, PTPN14, RP11-164C12.1, FTLP4, ERAP2,
RP1-66C13.4, OR6T1, RP11-301G21.1, SPANXN5, BMX, SUMO2P20, CD9, TMPOP1, RP11-355B11.1, HCRTR1, PRSS23, USP17L15, MEST, HTR1B, SLC9C2, RP11-274J15.2, CTD-2587H24.4, HMX1, SNRK, RP11-93K22.1, CTC-320C6.1, GLRX3P2, POU4F1, PRNT, AC092664.1,
FRG2LP, RP11-131O15.2, PPM1F, MTND4P17, AP005901.1, RP11-728K20.1, IMP3P1, TIE1, SALL3, MAPRE1P1, CTD-2571L23.9, HNRNPCP3, RIC1, SLC2A3P2, CARD6, AC092569.2, FAM187B, STEAP1B, PARVB, METRNL, VN1R40P, FRMD8P1, PARP4P1, ADGRF5P2, S100A7A,
RPL39P38, SYNJ2, RP5-961K14.1, EEF1A1P20, WDFY1, SIGLEC27P, RP11-26H16.1, ARHGAP24, WFDC13, IGHV7-81, RP11-1099M24.7, HMGB1P9, CTD-2132H18.3, CCDC70, VEPH1, RP11-690C23.5, MICB, RP11-478H13.4, PCDH15, POFUT4, RPS15AP5, FAM197Y9, TAS2R31, RP11-841C19.1, PTGES3P4,
WNT8B, ADAM9, CYCSP4, RP11-301G23.1, RP11-382A20.3, RP1-152L7.9, CEP170, PTGFRN, THBS1, NAP1L4P3, GRIK5, DNASE1L1, FAM201B, VCL, SNX25, RP11-231N9.1, PKMP2, CT45A2, HHIP, AC079112.1, FOXC1, TBC1D12, RP11-777B9.4, HMGB1P47, LRRC8C
